Organism: Homo sapiens
Source: miEAA, GO Annotations indirect mature

microRNAs (46):
- hsa-miR-1203
- hsa-miR-1343-5p
- hsa-miR-15b-5p
- hsa-miR-1827
- hsa-miR-203b-3p
- hsa-miR-219b-3p
- hsa-miR-24-3p
- hsa-miR-25-5p
- hsa-miR-27a-3p
- hsa-miR-302f
- hsa-miR-3140-5p
- hsa-miR-3150a-3p
- hsa-miR-3153
- hsa-miR-3175
- hsa-miR-342-3p
- hsa-miR-3659
- hsa-miR-3689d
- hsa-miR-4649-3p
- hsa-miR-4658
- hsa-miR-4667-5p
- hsa-miR-4668-5p
- hsa-miR-4669
- hsa-miR-4700-5p
- hsa-miR-4722-5p
- hsa-miR-4731-5p
- hsa-miR-4768-3p
- hsa-miR-493-3p
- hsa-miR-499a-3p
- hsa-miR-499b-3p
- hsa-miR-5589-5p
- hsa-miR-5680
- hsa-miR-574-5p
- hsa-miR-590-3p
- hsa-miR-658
- hsa-miR-6733-5p
- hsa-miR-6739-5p
- hsa-miR-6763-5p
- hsa-miR-6790-5p
- hsa-miR-6808-5p
- hsa-miR-6825-5p
- hsa-miR-6851-5p
- hsa-miR-6893-5p
- hsa-miR-7158-3p
- hsa-miR-8089
- hsa-miR-939-5p
- hsa-miR-940

microRNA set: neurotransmitter receptor transport, endosome to plasma membrane (GO:0099639)
